Organism: Bos taurus
Source: Gene Ontology annotations
Aspect: cellular component
Evidence codes: IBA biological aspect of ancestor; IEA electronic annotation; ISS sequence or structural similarity

Genes annotated directly (6):
- ATL1 (atlastin GTPase 1): located in, ISS; IEA
- PARP8 (poly(ADP-ribose) polymerase family member 8): is active in, IBA
- REEP2 (receptor accessory protein 2): is active in, IBA
- REEP4 (receptor accessory protein 4): is active in, IBA
- REEP5 (receptor accessory protein 5): located in, ISS
- ZFYVE27 (zinc finger FYVE-type containing 27): is active in, IBA | located in, ISS

Genes annotated directly: located in, IEA (7):
- ATL3 (atlastin GTPase 3)
- KPNB1 (karyopherin subunit beta 1)
- LNPK (lunapark, ER junction formation factor)
- PARP16 (poly(ADP-ribose) polymerase family member 16)
- RAB3GAP1 (RAB3 GTPase activating protein catalytic subunit 1)
- RETREG3 (reticulophagy regulator family member 3)
- RTN4 (reticulon 4)

Further genes annotated to more specific terms (2):
STIMATE ATL2

GO term: endoplasmic reticulum tubular network
A subcompartment of the endoplasmic reticulum consisting of tubules having membranes with high curvature in cross-section.
Identifier: GO:0071782
Synonyms: ER tubular network
Parent terms: is a endoplasmic reticulum subcompartment
Child terms with annotated genes: cortical endoplasmic reticulum (1); endoplasmic reticulum tubular network membrane (5)
